Phenotype: resistance to chemicals: absent (Calcofluor White)
Species: Saccharomyces cerevisiae S288C
Database: Saccharomyces Genome Database phenotype annotations
Parent terms: is a resistance to chemicals: absent

Genes whose perturbation gives this phenotype (10):
- HSP82 (Hsp90 family chaperone HSP82): reduction of function, classical genetics PMID:37120429
- OCH1 (initiation-specific alpha-1,6-mannosyltransferase): null, classical genetics, YEPD PMID:30096860
- STE24 (zinc metalloprotease): overexpression, classical genetics, YPG PMID:20505074
- JNM1 (Jnm1p): null, classical genetics PMID:16362369
- SMI1 (Smi1p): null, classical genetics PMID:16362369
- ASC1 (40S ribosomal protein RACK1 ASC1): null, classical genetics PMID:16362369
- ECM33 (Ecm33p): null, classical genetics PMID:29289724
- HSC82 (Hsp90 family chaperone HSC82): reduction of function, classical genetics PMID:37120429
- SLT2 (mitogen-activated serine/threonine-protein kinase SLT2): null, classical genetics PMID:16362369
- CIN8 (kinesin motor protein CIN8): null, classical genetics PMID:16362369
